Organism: Mus musculus
Source: miEAA, GO Annotations indirect mature

microRNAs (2):
- mmu-miR-136-5p
- mmu-miR-223-3p

microRNA set: N-acetylglucosamine catabolic process (GO:0006046)
